Organism: Arabidopsis thaliana
Source: Gene Ontology annotations
Aspect: biological process
Further genes annotated only to more specific terms: 686
Evidence codes: IBA biological aspect of ancestor; IEA electronic annotation; IGI genetic interaction; IMP mutant phenotype; ISS sequence or structural similarity; TAS traceable author statement

Genes annotated directly (65):
- ACC1 (acetyl-CoA carboxylase 1): acts upstream of or within, IMP PMID:9449673
- ADK (adenosine kinase): acts upstream of or within, IMP PMID:15618410
- ALA3 (aminophospholipid ATPase 3): acts upstream of or within, IMP PMID:18344284
- AT1G53330 (Pentatricopeptide repeat (PPR) superfamily protein): acts upstream of or within, IMP PMID:17028967
- AT5G55580 (Mitochondrial transcription termination factor family protein): acts upstream of or within, IMP PMID:21599977
- ATSTE14B (Isoprenylcysteine carboxyl methyltransferase (ICMT) family): acts upstream of or within, IMP PMID:18641086
- BIN4 (double-stranded DNA binding protein): acts upstream of or within, IMP PMID:18055605
- BPS1 (BPS1-like protein (DUF793)): acts upstream of or within, IMP PMID:15458645 | involved in, IEA
- CSLD5 (cellulose synthase-like D5): acts upstream of or within, IMP PMID:17892446
- CUL4 (cullin4): acts upstream of or within, IMP PMID:16844902
- DCAF1 (DDB1-CUL4 associated factor 1): acts upstream of or within, IMP PMID:18552200
- DOT2 (SART-1 family): acts upstream of or within, IMP PMID:18643975
- DOT3 (Phototropic-responsive NPH3 family protein): acts upstream of or within, IMP PMID:18643975
- DOT5 (C2H2-like zinc finger protein): acts upstream of or within, IMP PMID:18643975
- DVL21 (DVL family protein): acts upstream of or within, ISS PMID:14871303 | involved in, IBA
- EMF1 (embryonic flower 1 (EMF1)): acts upstream of or within, IMP PMID:7781888 | involved in, IEA; IBA
- ER-ANT1 (endoplasmic reticulum-adenine nucleotide transporter 1): acts upstream of or within, IMP PMID:18296626
- FLA1 (FASCICLIN-like arabinogalactan 1): acts upstream of or within, IMP PMID:21966441 | involved in, IBA
- GH9A1 (glycosyl hydrolase 9A1): acts upstream of or within, IMP PMID:12060228
- HST: acts upstream of or within, IMP PMID:9550721
- IAA31 (indole-3-acetic acid inducible 31): acts upstream of or within, IMP PMID:18298415 | involved in, IBA
- ICK1 (Cyclin-dependent kinase inhibitor family protein): acts upstream of or within, IMP PMID:18005227
- IRX14 (Nucleotide-diphospho-sugar transferases superfamily protein): acts upstream of or within, IMP PMID:17944810
- MDO1 (telomere-capping, CST complex subunit): acts upstream of or within, IMP PMID:21781195
- MES17 (methyl esterase 17): acts upstream of or within, IMP PMID:18467465
- NUC-L1 (nucleolin like 1): acts upstream of or within, IMP PMID:17369435
- PEP (RNA-binding KH domain-containing protein): acts upstream of or within, IMP PMID:16356489
- PIN1 (Auxin efflux carrier family protein): acts upstream of or within, IMP PMID:11060241
- POP2 (Pyridoxal phosphate (PLP)-dependent transferases superfamily protein): acts upstream of or within, IMP PMID:17971036
- RACK1B_AT (receptor for activated C kinase 1B): acts upstream of or within, IGI with ATARCA PMID:18947417
- RACK1C_AT (receptor for activated C kinase 1C): acts upstream of or within, IGI with ATARCA PMID:18947417
- ROT4 (DVL family protein): acts upstream of or within, ISS PMID:14871303 | involved in, IMP; IMP PMID:20826883; IMP PMID:25701405; IBA
- RPL (POX (plant homeobox) family protein): acts upstream of or within, IGI with STM PMID:16741748
- RPT2a (regulatory particle AAA-ATPase 2A): acts upstream of or within, IMP PMID:15073153
- RR1 (response regulator 1): acts upstream of or within, IGI with RR12, RR10 PMID:18723577
- RR10 (response regulator 10): acts upstream of or within, IGI with RR12, RR1 PMID:18723577 | involved in, IEA
- RR12 (response regulator 12): acts upstream of or within, IGI with RR1, RR10 PMID:18723577 | involved in, IEA
- RTFL1 (ROTUNDIFOLIA like 1): acts upstream of or within, ISS PMID:14871303 | involved in, IBA
- RTFL10 (ROTUNDIFOLIA like 10): acts upstream of or within, ISS PMID:14871303 | involved in, IBA
- RTFL12 (ROTUNDIFOLIA like 12): acts upstream of or within, ISS PMID:14871303 | involved in, IBA
- RTFL14 (ROTUNDIFOLIA like 14): acts upstream of or within, ISS PMID:14871303
- RTFL15 (ROTUNDIFOLIA like 15): acts upstream of or within, IMP PMID:14871303 | involved in, IBA
- RTFL16 (ROTUNDIFOLIA like 16): acts upstream of or within, ISS PMID:14871303 | involved in, IBA
- RTFL17 (ROTUNDIFOLIA like 17): acts upstream of or within, IMP PMID:14871303 | involved in, IBA
- RTFL18 (ROTUNDIFOLIA like 18): acts upstream of or within, IMP PMID:14871303
- RTFL19 (ROTUNDIFOLIA like 19): acts upstream of or within, IMP PMID:14871303
- RTFL2 (ROTUNDIFOLIA like 2): acts upstream of or within, ISS PMID:14871303
- RTFL20 (ROTUNDIFOLIA like 20): acts upstream of or within, ISS PMID:14871303 | involved in, IBA
- RTFL21 (ROTUNDIFOLIA like 21): acts upstream of or within, IMP PMID:14871303
- RTFL22 (ROTUNDIFOLIA like 22): acts upstream of or within, ISS PMID:14871303 | involved in, IBA
- RTFL3 (ROTUNDIFOLIA like 3): acts upstream of or within, ISS PMID:14871303
- RTFL4 (ROTUNDIFOLIA like 4): acts upstream of or within, ISS PMID:14871303
- RTFL5 (ROTUNDIFOLIA like 5): acts upstream of or within, ISS PMID:14871303
- RTFL6 (ROTUNDIFOLIA like 6): acts upstream of or within, ISS PMID:14871303 | involved in, IBA
- RTFL7 (ROTUNDIFOLIA like 7): acts upstream of or within, ISS PMID:14871303 | involved in, IBA
- RTFL8 (ROTUNDIFOLIA like 8): acts upstream of or within, ISS PMID:14871303 | involved in, IBA
- SE (C2H2 zinc-finger protein SERRATE (SE)): acts upstream of or within, IMP PMID:10607301
- STE14A (S-isoprenylcysteine O-methyltransferase): acts upstream of or within, IMP PMID:18641086
- SUB (Leucine-rich repeat protein kinase family protein): acts upstream of or within, TAS PMID:20298225
- TAA1 (uncharacterized protein): acts upstream of or within, IGI with TAR2 PMID:18394997
- TAR2 (tryptophan aminotransferase related 2): acts upstream of or within, IGI with TAA1 PMID:18394997
- TSD2 (S-adenosyl-L-methionine-dependent methyltransferases superfamily protein): acts upstream of or within, IMP PMID:12060228
- UBP15 (ubiquitin-specific protease 15): acts upstream of or within, IMP PMID:18485060
- UBP16 (ubiquitin-specific protease 16): acts upstream of or within, IGI with UBP15 PMID:18485060
- XND1 (xylem NAC domain 1): acts upstream of or within, IMP PMID:18069942 | involved in, IBA

Genes annotated directly: involved in, IBA (6):
- NAC097 (NAC domain containing protein 97)
- RTFL11 (ROTUNDIFOLIA like 11)
- IAA20 (indole-3-acetic acid inducible 20)
- RTFL13 (ROTUNDIFOLIA like 13)
- IAA30 (indole-3-acetic acid inducible 30)
- FLA2 (FASCICLIN-like arabinogalactan 2)

Genes annotated directly: involved in, IEA (20):
AT4G35690, AT1G76240, AT4G35210, AT3G51400, AT4G35720, PXY, AT4G35710, AT1G76210, AT4G35660, AT4G35200, AT1G20520, AT1G76220, AT2G17080, BPS2, XIP1, AT3G58770, AT2G17070, AT3G51410, AT4G35680, AT2G17680

GO term: shoot system development
The process whose specific outcome is the progression of the shoot system over time, from its formation to the mature structure.
Identifier: GO:0048367
Synonyms: shoot development
Parent terms: is a system development; is a plant gross anatomical part developmental process
Child terms with annotated genes: shoot system morphogenesis (176); phyllome development (525); shoot regeneration (1); internode patterning (2); reproductive shoot system development (375)
